diacylglycerol catabolic process
Arabidopsis thaliana, Gene Ontology annotations

The chemical reactions and pathways resulting in the breakdown of diacylglycerol, a glyceride in which any two of the R groups (positions not specified) are acyl groups while the remaining R group can be either H or an alkyl group.

Identifier: GO:0046340
Synonyms: diacylglycerol breakdown; diacylglycerol catabolism; diacylglycerol degradation; diglyceride catabolism
Parent terms: is a diacylglycerol metabolic process; is a acylglycerol catabolic process
Aspect: biological process
Evidence codes: IBA biological aspect of ancestor; IDA direct assay

Genes annotated directly (1):
- DSEL (alpha/beta-Hydrolases superfamily protein): acts upstream of or within, IDA PMID:21477884 | involved in, IBA
